Organism: Danio rerio
Source: Alliance of Genome Resources disease annotations
Evidence codes: IEA electronic annotation; TAS traceable author statement

Associated genes (4):
- bcat2 (branched chain amino acid transaminase 2): implicated via orthology, IEA based on Bcat2 (Mmu)
- bckdhb (branched chain keto acid dehydrogenase E1 subunit beta): implicated via orthology, IEA based on BCKDHB (Hsa)
- dbt (dihydrolipoamide branched chain transacylase E2): implicated, TAS (ti274) PMID:22046030 | implicated via orthology, IEA based on Dbct (Dme)
- bckdha (branched chain keto acid dehydrogenase E1 subunit alpha): implicated via orthology, IEA based on BCKDHA (Hsa), Bckdha (Dme)

Further genes annotated to more specific terms (3):
dldh, ppm1ka, ppm1kb

Disease: maple syrup urine disease
An organic acidemia that is caused by a deficiency of decarboxylase leading to high concentrations of valine, leucine, isoleucine, and alloisoleucine in the blood, urine, and cerebrospinal fluid and characterized by an odor of maple syrup to the urine, vomiting, hypertonicity, severe mental retardation, seizures, and eventually death unless the condition is treated with dietary measures.
Identifier: DOID:9269
Synonyms: BCKD deficiency; branched chain alpha keto acid dehydrogenase deficiency; Branched Chain Ketoaciduria; Branched-Chain Ketoacidurias; Classical Maple Syrup Urine Disease; Classic Maple Syrup Urine Disease
Parent terms: is a organic acidemia; is a Metabolic Brain Diseases, Inborn; is a amino acid metabolic disorder
Child terms with annotated genes: maple syrup urine disease type IA (1); dihydrolipoamide dehydrogenase deficiency (1); mild variant of maple syrup urine disease (2); maple syrup urine disease type IB (1); maple syrup urine disease type II (1)
